Organism: Homo sapiens
Source: ChEA3 tissue library, innate immunity
Content: genes co-expressed with the factor in samples of this tissue

Co-expressed genes (299):
TRIB1, S1PR3, EGR4, EGR3, SEMA3F, GP6, SYF2P2, ADGRG3, ABC13-47488600E17.1, ATXN2L, FGFRL1, MBD6, KDM6B, ZBTB7A, MPZ, USP36, AC009065.1, CNOT3, SUMO2P17, FBXL13, BRD4, ISL2, EGR2, MCTP2, AC021876.4,
ERF, HIVEP3, FRG2FP, TRIB3, HNRNPA1P68, AL365181.1, PPAN-P2RY11, AL589743.1, FBRS, RDH13, AC073135.3, MEF2D, RP11-792A8.1, RP11-392A14.9, KLF10, CICP16, AC006116.20, RP11-354B3.1, CBARP, SETD1A, POM121, FOSL1, ADGRB1, RP11-96J15.1, RP11-274B21.2,
KMT2D, RP11-384K6.6, RP11-206L10.2, KMT2B, LOXHD1, RP11-677N16.1, UBALD1, RP11-259G18.2, RFX1, TMC8, OLIG2, PVRIG2P, RP11-395L14.13, CCDC163, SAMD4B, RNF44, DOT1L, MAP2K7, FAM157A, BANF1P1, RRN3P2, FBRSL1, RPL28, TMEM88, ADNP2,
MT-ND1, CH17-264B6.3, NTSR1, RPS26P11, GATAD2A, RP11-382A18.3, FAM193A, SMIM43, CREBBP, GTF2IP12, OGFOD1P1, TIMP1, AC141586.5, HCFC1, CCNK, CHAC1, TMEM158, SRCAP, SH3BP2, KLF3P1, SRRM5, SPDYE5, RAD23A, ADGB, VPS37B,
LIF, POM121C, QTGAL, GARS1, GCNT7, CIC, MED12, RP11-259G18.3, KCND1, CTB-75G16.1, GTF2IP20, MTATP6P1, ALG1L13P, DAZAP1, OR7E94P, RP11-299H22.4, IRS2, RP11-802O23.4, RP11-214J9.1, RTN4RL2, NPIPB5, ATG4B, JARID2, PPRC1, RP11-759F5.1,
IRF5P1, PLEKHM1P1, VGF, RP11-299H22.3, DUXAP9, RP11-365D9.1, RP11-1007J8.1, NBEAL1, PMS2P3, REXO1, FP325331.1, SYVN1, SUPT6H, CARD8, CDC42EP3, SLC12A6, DCAF8L2, LA16C-431H6.6, KCTD13, MNT, HNRNPA1P76, ATG2A, DHX34, LENG8, EP300,
UBALD2, SRP72, MPO, SF3A2, SP2, RP5-1073F15.1, ANKRD18DP, CDH24, ADM2, MTCO1P28, RP11-486B10.4, GATA2, PTP4A3, JUN, SLC9A1, U2AF2, CHERP, CA5BP1, ATF4, WASH7P, RP1-37E16.12, SF3B4, ERCC1, TGFB1, MT-CO2,
TSNARE1, RP1-85D24.3, RP11-872D17.8, RP11-317B3.2, SFSWAP, AC009302.2, RP11-291L22.9, RP11-793H13.12, SUMO2P14, AK3P5, PTX4, CKS1BP3, SF1, TUT7, KCNJ13, CCDC88C, RAD23BP3, CDKN2A, RRP12, FAM169BP, HMGA1, RPL23A, UBAP2, RP11-59H1.1, AC005077.14,
CITED2, MBD1, DDX39B, NTNG2, SCAF4, PNPLA1, MT-ND2, SLC19A1, RP11-616K22.1, TRIM33, GTF2IP13, EP400, RP11-1259L22.2, LRP5L, CTD-2135J3.4, FOSL1P1, AKIRIN2, RP4-669L17.8, NR4A1, JSRP1, ARAP3, RP4-591B8.2, ITPRIP, TNFSF14, RPS17,
FOXP4, RP11-667M19.4, AGAP6, SLC22A15, ZDHHC11, SLC7A1, DBF4B, AC011742.3, RP11-508N22.9, BAG6, PER2, MTCO3P19, SRRT, CMTM1, TAF1D, AC097721.1, BRD2, ZNF384, RP11-1070B7.2, RARA, LRIF1, IER2, PRRC2A, MIDN, NFIC,
TXLNG, FAM229A, SEC16A, MTND2P28, RAVER1, RBMS2P1, TATDN2P2, TRMT6, ARID3B, PRR22, BICRA, HBEGF, DADB-127H9.10, MTND4P32, CNBD1, CEP85, RASAL3, CD55, SLC10A7, ZNF335, UBE2I, ATXN2, CTD-2369P2.12, MYC, LY6G5B,
PHF12, ZYX, RCOR1, TRERF1, DOCK5, RPL37A, DDX10P1, MGRN1, TCERG1, SPDYE6, NECAP1, POLR2J3, CICP14, RBM33, SRRM1, NEIL3, PRR14, RP3-522J7.5, CAPN15, WIZ, PHLDA1, FIZ1, CRTC2, AL590762.11

Transcription factor: EGR1 (early growth response 1)
